# Abnormal Skin Development MP:0003941

Organism: Mus musculus
Source: Enrichr library MGI Mammalian Phenotype Level 4 2024
Set type: genes associated with a phenotype
Resource: http://www.informatics.jax.org/

Genes (12):
- Abca12 (ATP-binding cassette, sub-family A member 12)
- Abhd5 (abhydrolase domain containing 5)
- Acer1 (alkaline ceramidase 1)
- Cers3 (ceramide synthase 3)
- Irf6 (interferon regulatory factor 6)
- Lgr4 (leucine-rich repeat-containing G protein-coupled receptor 4)
- Mir205 (microRNA 205)
- Nin (ninein)
- Pnpla1 (patatin-like phospholipase domain containing 1)
- TP63
- Vdr (vitamin D (1,25-dihydroxyvitamin D3) receptor)
- Zfp750 (zinc finger protein 750)
